Organism: Homo sapiens
Source: GenCC gene-disease validity submissions

Genes (1):
- PRKAG2 (protein kinase AMP-activated non-catalytic subunit gamma 2): strong (autosomal dominant, Genomics England PanelApp); supportive (autosomal dominant, Orphanet) PMID:15877279 PMID:17667862

Disease: lethal congenital glycogen storage disease of heart
Identifier: MONDO:0009867
